# PMC7966680-mmc2.xlsx-Th17 Signature-Up

Organism: Homo sapiens
Source: Enrichr library Rummagene signatures
Set type: gene sets mined from supplementary tables of open-access papers
Resource: https://rummagene.com/

Labelled up (491):
LIPA GPR15 CALHM2 CORO2A LMNA LPAR6 FERMT3 CROT PFKP FCF1 TMEM71 TMED10 WDFY2 PCOLCE ARHGAP1 TANC1 LCP1 ZNF652 QTMAN GDI2 ENPP4 CARD11 AGPAT4 UNG ANXA1
CDC42EP3 NSG1 LAG3 RAP1GAP2 FOSB SPTAN1 MYADM IL18RAP ITGAE PRNP TARS1 C3AR1 RAB6C GPR65 LTK B4GALT1 RORC KIF21A GAB3 SREK1IP1 HK1 UGDH IKZF3 CREB3L2 AUTS2
OGDH SPART LPIN1 MIS18BP1 ANXA6 CYP2E1 ZC2HC1A ADAM10 DOLPP1 HSD11B1 BHLHE40 PTPN13 MYO1F LMAN2L ANKRD28 CTSC EDEM2 SLC31A2 SDC4 SERPINB8 HSP90B2P G3BP1 BMAL1 CTSB MATN2
USP5 TGFB1 MTUS2 MAP3K4 TMEM167A CAPN1 FAM241A AXIN1 PDE4B TMPRSS3 CR1L AQP3 LGALS3 PTGDR STING1 EGLN3 MGAT5 DLGAP4 TGFBR3 SESN1 ZBTB16 P4HB MPZL3 CFH KIT
UEVLD CD101 KLF8 PDE4A KAT2B DMTN CYB561 MYO16 ANKRD12 ABHD13 CFLAR SETD7 CFAP97 PTPRF B4GALT5 ADK NEDD4L KCNN4 SLC35E2B PTGDS PPM1D ESYT1 ID2 CANX SPCS3
PRDM1 P2RY14 TIPARP STOM RPS6KA3 GPRIN3 RARG CCDC184 CCR1 RAB11FIP5 CR1 EIF5A2 TMBIM1 RGS18 ABCA1 CCR5 ACTN4 FOSL2 STON1 ACE STK10 TMEM156 PAG1 KLRB1 RUNX2
G3BP2 LMO4 PLEK MAP1LC3B2 CXCR6 TANC2 PTPN4 TAGAP SLC35E2A CTNNA1 ZFP36L1 IRF5 SLC16A3 RRP12 ST6GALNAC1 SMAP1 PRR5 ZDHHC5 CS SOS1 IL7R MIER1 OGFRL1 TANK MGAT1
NFKBIA CLOCK AASDHPPT ARF6 EVA1C MB21D2 CDC42SE1 EHD4 DYM AMPD2 CYP4F22 MAN2B1 NEO1 PFKL CYTH3 PIM2 ELOVL4 BCL2 RIPK2 IL23R MGAT2 DDIT4 TRPV2 RAB6A LRSAM1
CHPF2 TSPAN15 CPNE7 PBXIP1 SLC25A43 TPPP GPD1L SH2D2A CSRP1 LPCAT4 RBMS1 MAF RHBDF2 PRF1 RASSF2 PABPC1 ABCB1 ATOSB NCAPG2 ARL14EP CD40LG GYG1 PEPD REEP3 MYO1G
HPGD RAB6D ABCF2 LIMS1 SNX6 CYB561A3 LAMA2 NT5DC3 DYNLT3 ADAM15 NTRK2 ABCF2-H2BK1 MICAL2 ANK1 CD151 PDE4D FHL1 APOL2 NR1D1 SMAD7 STN1 TNFSF13B MGAT4A COL5A1 PLD6
ISCA1 ARHGAP17 DENND3 AFDN OSM TGFA VIM PLOD3 CIAO1 VAMP3 HLF SKAP2 HYCC1 SURF4 ADGRG5 PMFBP1 MOB3A L1CAM GLUL FRY RTN4R RNF2 HELZ PIP4K2C CCL20
SLC20A1 ACOT13 KIAA1217 VCL PDCD4 BZW1 TCP1 SLC4A10 GK5 DCAF1 B3GALT2 CDC14A S1PR5 ERN1 PERP CMTM6 AGO4 KIF19 PARP8 CACNA2D4 CCR6 MCAM SIPA1L1 TNFAIP3 MPRIP
APOL4 KDSR GALNT3 HSPA9 XRCC5 KCTD7 MIGA2 HIPK2 TDRKH CLSTN3 PPP2R2B FUT7 NUCB1 ELK3 JAML MCTP2 CD96 SCART1 PAPSS1 SSR3 TPBG FURIN TMEM273 PER1 BCL2L1
GALC COL5A3 SLC25A24 SASH3 MAP1LC3B PIAS3 CLASP1 NHSL2 TOR1AIP2 SOCS2 NUS1 TOB1 ADAM8 RGS2 DCTN1 ZFP36 EPG5 SCRN1 HSPA5 SLC17A3 PLEKHG3 B3GNT5 FLNA ADAM12 TOB2
WDR59 USF1 FRMD4B UBAP1 SLAMF1 TNFRSF25 MSC PPP1R15A DPP4 GDI1 GLB1 NCALD EHD1 VSIR SMAD5 IL17RE CD274 PSME3 USP46 RCBTB2 YWHAZ MYD88 RPN1 PRCP NCLN
CD28 NIBAN1 PLD1 TNFRSF18 SEPTIN10 INPP5B LMAN1 CCR2 MVB12B LTBP4 IL1R1 PFKFB3 SND1 CPEB4 TSPAN2 JAKMIP2 TRIM37 ARHGDIA RFX5 PABPC3 HYOU1 MLKL TPD52 CDKN1A RGS14
MTRR RTL6 STON1-GTF2A1L TRIM46 BLK CTSA APOL3 GFOD2 PI16 USP10 NMT2 CTSH HSP90B1 CLU APOL1 GNG2 CACNB1 KLHL28 RORA ABCD1 NTN4 TRIQK CRISPLD2 TMC6 CTNNB1
RMC1 IFNGR1 IL4I1 TGFBI DYNC1I2 CHN1 ZNF142 AIRE SLC35C1 GNPDA1 PDIA4 FOS CLDND1 ARHGEF39 EEPD1 ARL4A CCT6A SPOCK2 THEM5 CEP112 SEPTIN11 MTERF2 GNAI3 OSBPL3 SEC61A1
SYTL2 SLA CISH RAB29 LRP12 HOPX CALM1 IL12RB1 COLQ FKBP11 MKNK1 SYNJ2 CLINT1 REEP5 RAD54B ODF2L MAGT1 SCML4 CCND2 SSR1 PLXND1 TAF1B TNFSF14 SKIC3 IMPDH1
YWHAQ NPC1 EAF1 MYBL1 IL18R1 PPP3CA IFI44 CRY1 PLCB1 ATP2B4 PPP4R1 CAMTA1 EEF1AKMT3 TCF25 LONRF3 MGLL

Study: PMC7966680
